Organism: Homo sapiens
Source: ChEA3 tissue library, heart
Content: genes co-expressed with the factor in samples of this tissue

Co-expressed genes (300):
TCTN2, DCP1A, CCDC150P1, ALG10, PARG, ZC3H12B, NFATC3, NOL10, HSPA14, EAF1, EIF4ENIF1, SUZ12P1, ERVK3-1, BMS1, RCL1, DET1, BRI3BP, CHRNA5, MRPS31P5, LRRC37BP1, PARGP1, CSNK1G1, ZC3H10, ALOX12P2, RP11-15H20.8,
AC007875.2, KIF27, MTERF1, ZNF19, IFT38, RP11-1277A3.2, ZNF718, PRIM2, GTF2IP7, ZNF701, PRR4, OBI1, SLX4, AP000350.6, CLUHP3, RAD52, RCAN3, MYB, CASP8AP2, ZFAT, CDC14A, CCDC148, ZNF154, SMAD1, SLC71A3P,
IQANK1, LRRC74BNL, SLC35F4, MED6, FABP7, ZNF761, PDPR, AC156455.2, CENPN, SHQ1, RP11-308D16.2, USP3, TAOK1, CTD-2116N17.1, WDR89, PDPK1, RP11-303G3.6, RP11-113C12.4, SUGT1, HLA-L, ZNF518A, BMS1P4, CFAP92, ANKEF1, POLR1HASP,
ZBTB35, LRRC8B, DNAAF4, TIRAP, ELOA, FAM86B1, RP11-646I6.3, HAUS2, SHISAL2A, KCTD14, IQCH, XX-CR54.1, HMGN2P46, AC007040.11, CCDC200, RP1-274L7.4, SYNE4, RP1-283E3.4, ZNRF2P2, KDM4D, RAB40A, PDXDC1, RP11-345P4.6, BMS1P17, HAPSTR1,
BPIFB1, SENP8, ATP6V0D2, ST7, SDHAP1, ZNF550, ZKSCAN7, DGCR5, JRK, SLC24A4, KHDRBS2, HAUS5, PAX9, OAZ3, RP11-507M3.1, TRIM17, ZNF23, LINC00680, CATSPERB, ATP6AP1L, FAM91A1, BPHL, TAC4, GTF2IP12, NBPF1,
SIAH1, NKAPP1, TANGO6, TPTE2P2, FAM135B, FAM186A, KCNJ13, GRM3, DONSON, MAL2, INSL6, DFFB, RP11-177B4.1, KRTAP5-11, RBM4B, SCIMP, ANKRD18CP, ZNF273, RP11-27I1.4, RHEX, GFOD3P, AC092835.2, AC002429.5, RP11-252A24.2, LINC01347,
VDAC1P8, CHST6, AC006116.20, MRPS31P4, AC025335.1, UHRF2P1, ENPP7P1, RP11-815J4.6, EXO5, COCH, SRARP, SAXO2, UBE2Q2P1, LRRC37B, ZNF267, BMS1P2, CERS6, STRIP1, SPECC1L-ADORA2A, UBXN8, PDXDC2P, TNFRSF13C, RP11-226E21.4, NLRP11, KIZ,
GHRL, AMZ1, GUSBP2, CYP27B1, RP11-467J12.4, GANC, RP11-466F5.6, TRAF3IP3, RP11-295P9.13, RP11-23J9.7, KDM8, YTHDF3, OVOS2P, SLC30A5, PCBP2, RP11-515E23.1, ANOS2P, RP11-18B3.2, ALG1L2, SERHL2, ANKRD20A3P, MLEC, ROCK1, HSD3BP5, RSU1P3,
SLC44A3-AS1, DYNAP, RP11-330M2.4, CYP4A11, ZNF512, NBPF12, RP11-123K3.4, KLRA1P, PGCKA1, ADAM20, KRT18P60, PTPRVP, ZRANB1, RP5-1065J22.4, MBL1P, FAM86EP, PIGBOS1, BPIFB9P, RPL23AP32, LRRD1, ITPRID1, RBFA, RP5-867C24.1, RNF32, SUGT1P3,
FAR2, FUT4, PDPK2P, RP11-551L14.8, GLUD2, Z97634.3, SCAMP1, ARHGEF38, NKX2-1, SPDYE5, FAM153B, RPL23AP53, RP11-848P1.9, AF011889.5, VPS11, TPTE2P6, ACKR5, FLVCR2, SMG1P6, CC2D2B, ZCCHC18, C20orf204, STPG4, UBE2L2, SUV39H1,
FAM86C1P, PRPF18, WRN, SRP54-AS1, ATP13A4, ZPR1P1, CD99P1, RP11-353N4.5, CDR1, SLC16A6, ERLEC1P1, FAM86B3P, PKD2L2, SLC13A4, CEP164P1, KIF28P, ATP2C2, RBBP4P1, OR7E12P, RP11-77K12.5, RP11-497H16.7, RP5-1173I20.1, LLNLF-187D8.1, LINC00674, BEND3P3,
AP000304.12, LINC00431, RP13-33H18.1, SMURF2P1, GS1-114I9.3, NOL12, ADAM20P1, TAT, BMS1P7, PA2G4P4, GLUD1P3, MKRN3, C21orf91, HSD3B1, TMED6, HSD17B13, IFT70B, RP11-453E17.3, FXYD2, BAGE2, SCN1A, ZNF137P, TPTEP1, BAALC, LASP1NB

Transcription factor: ZNF778 (zinc finger protein 778)
